ciliary membrane
Sus scrofa, Gene Ontology annotations

The portion of the plasma membrane surrounding a cilium.

Identifier: GO:0060170
Synonyms: cilial membrane; cilium membrane
Parent terms: is a cell projection membrane; is a bounding membrane of organelle; part of cilium
Child terms with annotated genes: ciliary pocket membrane (1); photoreceptor outer segment membrane (16); non-motile cilium membrane (6); cone photoreceptor disc membrane (2)
Aspect: cellular component
Evidence codes: IBA biological aspect of ancestor; IEA electronic annotation

Genes annotated directly (2):
- GPR45 (G protein-coupled receptor 45): is active in, IEA
- ARL13A (ADP ribosylation factor like GTPase 13A): is active in, IBA

Genes annotated directly: located in, IEA (33):
EPS15, MCHR1, RAB8A, ADCY3, TTC8, EHD1, DRD5, SEPTIN2, GPR161, BBS5, GPR88, SCNN1A, ARL6, BBS7, SSTR3, DRD1, SMO, PKD2L1, CD24, SNAP29, MC4R, CNGA2, UMOD, CNGA4, BBS1,
GPI, TMEM17, GPR157, TSPEAR, MICALL1, BBS2, BBS4, BBS9

Genes annotated directly: is active in, IBA | located in, IEA (6):
- BBIP1 (BBSome interacting protein 1)
- MOSMO (modulator of smoothened)
- EVC2 (EvC ciliary complex subunit 2)
- EVC (EvC ciliary complex subunit 1)
- EFCAB7 (EF-hand calcium binding domain 7)
- TMEM231 (transmembrane protein 231)

Further genes annotated to more specific terms (17):
- ANK3 (ankyrin 3)
- CDHR1 (cadherin related family member 1)
- GNAT1 (G protein subunit alpha transducin 1)
- GNAT2 (G protein subunit alpha transducin 2)
- GNAT3 (G protein subunit alpha transducin 3)
- GRK2 (G protein-coupled receptor kinase 2)
- GUCA1A (guanylate cyclase activator 1A)
- GUCY2D (guanylate cyclase 2D, retinal)
- PDE6A (phosphodiesterase 6A)
- PDE6B (phosphodiesterase 6B)
- PDE6C (phosphodiesterase 6C)
- PDE6G (phosphodiesterase 6G)
- PDE6H (phosphodiesterase 6H)
- PRCD (photoreceptor disc component)
- PROM1 (prominin 1)
- RHO (rhodopsin)
- ROM1 (retinal outer segment membrane protein 1)
